# FGFR3-AS1

Organism: Homo sapiens
Source: LncTarD

Positively regulated targets (1):
- FGFR3 (fibroblast growth factor receptor 3): Osteosarcoma, interact with mRNA, cell growth(+); PMID 27022737
